HIST1H3H
Homo sapiens, miEAA, NPInter mature

microRNAs (11):
hsa-miR-1276, hsa-miR-146a-3p, hsa-miR-193b-3p, hsa-miR-194-5p, hsa-miR-3174, hsa-miR-378a-5p, hsa-miR-379-3p, hsa-miR-380-3p, hsa-miR-4276, hsa-miR-760, hsa-miR-921
